Organism: Saccharomyces cerevisiae S288C
Source: Gene Ontology annotations
Aspect: biological process
Evidence codes: IEA electronic annotation

Genes annotated directly (1):
- JEN1 (monocarboxylate/H+ symporter): involved in, IEA

GO term: sialic acid transport
The directed movement of sialic acid into, out of or within a cell, or between cells, by means of some agent such as a transporter or pore.
Identifier: GO:0015739
Parent terms: is a carboxylic acid transport
